BAG1
Homo sapiens, miEAA, NPInter mature

microRNAs (11):
- hsa-miR-762
- hsa-miR-3170
- hsa-miR-744-3p
- hsa-miR-182-3p
- hsa-miR-297
- hsa-miR-19b-1-5p
- hsa-miR-19a-3p
- hsa-miR-193b-3p
- hsa-miR-19b-2-5p
- hsa-miR-449c-3p
- hsa-miR-661
